RANKL
Mus musculus, NetPath, Enrichment Map gene sets

Note: members projected from human orthologs

Genes (22):
- Atp6v1e1 (ATPase, H+ transporting, lysosomal V1 subunit E1)
- Chuk (conserved helix-loop-helix ubiquitous kinase)
- Map3k7 (mitogen-activated protein kinase kinase kinase 7)
- Mapk14 (mitogen-activated protein kinase 14)
- Mapk8 (mitogen-activated protein kinase 8)
- Mitf (melanogenesis associated transcription factor)
- Nfkb1 (nuclear factor of kappa light polypeptide gene enhancer in B cells 1, p105)
- Nfkb2 (nuclear factor of kappa light polypeptide gene enhancer in B cells 2, p49/p100)
- Ptk2 (PTK2 protein tyrosine kinase 2)
- Rel (Rel proto-oncogene, NFKB subunit)
- Spi1 (Spi-1 proto-oncogene)
- Sqstm1 (sequestosome 1)
- Tab1 (TGF-beta activated kinase 1/MAP3K7 binding protein 1)
- Tab2 (TGF-beta activated kinase 1/MAP3K7 binding protein 2)
- Tnfrsf11b (tumor necrosis factor receptor superfamily, member 11b (osteoprotegerin))
- Tnfsf11 (tumor necrosis factor (ligand) superfamily, member 11)
- Traf1 (TNF receptor-associated factor 1)
- Traf2 (TNF receptor-associated factor 2)
- Traf3 (TNF receptor-associated factor 3)
- Traf5 (TNF receptor-associated factor 5)
- Traf6 (TNF receptor-associated factor 6)
- Trem2 (triggering receptor expressed on myeloid cells 2)
